Relations of Homo sapiens DDX31 in MSigDB transcription factor motif sets, through Pathway Commons

DDX31 has its expression controlled by LEF1; MIF; PAX4; RFX1.